# neural crest cell development

Organism: Danio rerio
Source: ZFIN single-gene phenotypes, by affected structure or process
Aspect: biological process

The process aimed at the progression of a neural crest cell over time, from initial commitment of the cell to its specific fate, to the fully functional differentiated cell.

Genes whose perturbation gives this phenotype (16):
- ctr9 (CTR9 component of Paf1/RNA polymerase II complex): (disrupted) WT + MO1-ctr9 ZDB-PUB-070907-8
- bmp5 (bone morphogenetic protein 5): (decreased occurrence) TU + MO2-bmp5 ZDB-PUB-161030-13; (decreased occurrence) TU + MO2-bmp5 + MO4-tp53 ZDB-PUB-161030-13
- olfm2a (olfactomedin 2a): (disrupted) WT + MO2-olfm2a ZDB-PUB-071129-2
- ip6k2a (inositol hexakisphosphate kinase 2a): (disrupted) WT + MO1-ip6k2a ZDB-PUB-101101-11
- wnt9a (wingless-type MMTV integration site family, member 9A): (disrupted) zf220Tg + MO1-wnt9a (TU) ZDB-PUB-101201-5; (disrupted) TU + MO1-wnt9a ZDB-PUB-101201-5
- satb2 (SATB homeobox 2): (premature) WT + MO2-satb2 + MO3-satb2 ZDB-PUB-211022-41
- leo1 (LEO1 component of Paf1/RNA polymerase II complex): (disrupted) leo1<la1186/la1186> ZDB-PUB-100302-4
- psen1 (presenilin 1): (disrupted) WT + MO3-psen1 ZDB-PUB-090706-9
- polr1a (RNA polymerase I subunit A): (disrupted) polr1a<hi3639Tg/hi3639Tg>; ir937Tg ZDB-PUB-150429-13
- rtf1 (RTF1 homolog, Paf1/RNA polymerase II complex component): (disrupted) WT + MO1-rtf1 ZDB-PUB-070907-8; (disrupted) rtf1<kt641/kt641> ZDB-PUB-070907-8
- psen2 (presenilin 2): (disrupted) WT + MO2-psen2 ZDB-PUB-090706-9
- parp3 (poly (ADP-ribose) polymerase family, member 3): (disrupted) WT + MO1-parp3 ZDB-PUB-110131-18
- alx1 (ALX homeobox 1): (decreased process quality) WT + MO1-alx1 ZDB-PUB-121019-16
- lef1 (lymphoid enhancer binding factor 1): (disrupted) WT + MO1-lef1 ZDB-PUB-051019-12; (disrupted) WT + MO2-lef1 ZDB-PUB-051019-12
- nrarpa (NOTCH regulated ankyrin repeat protein a): (disrupted) WT + MO1-nrarpa ZDB-PUB-051019-12
- sox19b (SRY-box transcription factor 19b): (decreased process quality) WT + MO7-sox19b ZDB-PUB-191218-2

Further genes annotated to more specific terms (74):
- pnn (pinin, desmosome associated protein)
- plod3 (procollagen-lysine, 2-oxoglutarate 5-dioxygenase 3)
- dhrs9 (dehydrogenase/reductase 9)
- bmp2b (bone morphogenetic protein 2b)
- hif1ab (hypoxia inducible factor 1 subunit alpha b)
- prickle1b (prickle homolog 1b)
- cxcl12a (C-X-C motif chemokine ligand 12a)
- col18a1a (collagen type XVIII alpha 1 chain a)
- sh3pxd2aa (SH3 and PX domains 2Aa)
- mitfa (melanocyte inducing transcription factor a)
- erbb3b (erb-b2 receptor tyrosine kinase 3b)
- pard3ab (par-3 family cell polarity regulator alpha, b)
- notch1a (notch receptor 1a)
- mmp17b (matrix metallopeptidase 17b)
- coro1ca (coronin 1Ca)
- zic2b (zic family member 2 (odd-paired homolog, Drosophila) b)
- sox32 (SRY-box transcription factor 32)
- erbb2 (erb-b2 receptor tyrosine kinase 2)
- pbx4 (pre-B-cell leukemia transcription factor 4)
- specc1 (sperm antigen with calponin homology and coiled-coil domains 1)
- zeb2b (zinc finger E-box binding homeobox 2b)
- pak1 (p21 protein (Cdc42/Rac)-activated kinase 1)
- fut8a (fucosyltransferase 8a (alpha (1,6) fucosyltransferase))
- wdr11 (WD repeat domain 11)
- dmxl2 (Dmx like 2)
- pnpo (pyridoxamine 5'-phosphate oxidase)
- prickle1a (prickle homolog 1a)
- reck (reversion-inducing-cysteine-rich protein with kazal motifs)
- glrx2 (glutaredoxin 2)
- fbxo5 (F-box protein 5)
- hand2 (heart and neural crest derivatives expressed 2)
- ptpn11a (protein tyrosine phosphatase non-receptor type 11a)
- ret (ret proto-oncogene receptor tyrosine kinase)
- fto (FTO alpha-ketoglutarate dependent dioxygenase)
- disc1 (DISC1 scaffold protein)
- adarb1a (adenosine deaminase RNA specific B1a)
- tfap2a (transcription factor AP-2 alpha)
- foxi1 (forkhead box i1)
- fscn1a (fascin actin-bundling protein 1a)
- ocrl (OCRL inositol polyphosphate-5-phosphatase)
- radil (Ras association and DIL domains)
- rcc2 (regulator of chromosome condensation 2)
- masp1 (MBL associated serine protease 1)
- mir140 (microRNA 140)
- med13b (mediator complex subunit 13b)
- arl6ip1 (ARL6 interacting reticulophagy regulator 1)
- ovol1a (ovo-like zinc finger 1a)
- gria2a (glutamate ionotropic receptor AMPA type subunit 2a)
- lbh (LBH regulator of WNT signaling pathway)
- kitlga (kit ligand a)
- crispld2 (cysteine rich secretory protein LCCL domain containing 2)
- pdgfaa (platelet-derived growth factor alpha polypeptide a)
- zic2a (zic family member 2 (odd-paired homolog, Drosophila), a)
- optn (optineurin)
- pdgfra (platelet-derived growth factor receptor, alpha polypeptide)
- ttc8 (tetratricopeptide repeat domain 8)
- faf1 (Fas associated factor 1)
- chd7 (chromodomain helicase DNA binding protein 7)
- sdc4 (syndecan 4)
- cxcr4b (C-X-C motif chemokine receptor 4b)
- mir1-1 (microRNA 1-1)
- pax3a (paired box 3a)
- fosab (Fos proto-oncogene, AP-1 transcription factor subunit b)
- tdgf1 (teratocarcinoma-derived growth factor 1)
- cdx4 (caudal type homeobox 4)
- hdac4 (histone deacetylase 4)
- sox10 (SRY-box transcription factor 10)
- colec11 (collectin subfamily member 11)
- rax (retina and anterior neural fold homeobox)
- atp6v0a1a (ATPase H+ transporting V0 subunit a1a)
- nusap1 (nucleolar and spindle associated protein 1)
- capzb (capping actin protein of muscle Z-line subunit beta)
- meis3 (myeloid ecotropic viral integration site 3)
- lbx2 (ladybird homeobox 2)

Identifier: GO:0014032
Parent terms: is a stem cell development; part of neural crest cell differentiation
Child terms with annotated genes: neural crest cell migration (80); cardiac neural crest cell development involved in heart development (2)
